Thaptomys nigrita: curated Gene Ontology annotations
Source: UniProt-GOA
Evidence codes: ISS sequence or structural similarity

mitochondrial inner membrane (cellular component, GO:0005743)
- MT-CYB (Cytochrome b): located in, ISS
